protein adenylylhydrolase activity
Bos taurus, Gene Ontology annotations

Catalysis of the reaction: adenylyl-protein+ H2O = adenylate + protein; mediates the removal of an adenylyl (adenosine 5'-monophosphate; AMP group) from specific residues of target proteins.

Identifier: GO:0044603
Synonyms: protein deAMPylase activity; protein deAMPylation activity
Parent terms: is a phosphoric diester hydrolase activity; is a catalytic activity, acting on a protein
Aspect: molecular function
Evidence codes: IBA biological aspect of ancestor; IEA electronic annotation

Genes annotated directly (1):
- FICD (FIC domain protein adenylyltransferase): enables, IBA; IEA
